Set: GOBP_REGULATION_OF_BLOOD_CIRCULATION
Species: Homo sapiens
Database: MSigDB 2026.2.Hs, GO biological process
Description: regulation of blood circulation
Exact source: GO:1903522

Members (258):
ABCC9, ABL1, ACE, ACE2, ADCY10, ADM, ADM2, ADM5, ADORA1, ADORA3, ADRA1A, ADRA1B, ADRA1D, ADRA2A, ADRA2B, ADRA2C, ADRB1, ADRB2, ADRB3, AGER, AGT, AGTR1, AGTR2, AKAP9, ANK2,
APELA, APLN, APP, ASPH, ATP1A1, ATP1A2, ATP1A3, ATP1B1, ATP1B2, ATP2A1, ATP2A2, ATP2A3, ATP2B1, ATP2B2, ATP2B3, ATP2B4, AVP, AVPR1A, AVPR1B, AVPR2, BDKRB2, BIN1, BMP10, BMPR2, CACNA1C,
CACNA1D, CACNA1G, CACNA1H, CACNA2D1, CACNB2, CALHM5, CALM1, CALM2, CALM3, CAMK2D, CARTPT, CASQ2, CASR, CAV1, CAV3, CD38, CELF2, CHGA, CHRM2, CLIC2, CORIN, CSRP3, CTNNA3, CXADR, CYP2J2,
DES, DLG1, DMD, DMPK, DOCK4, DOCK5, DRD2, DSC2, DSG2, DSP, ECE1, EDN1, EDN2, EDN3, EDNRA, EDNRB, EHD3, F2R, FAAH, FGA, FGB, FGF13, FGG, FKBP1A, FKBP1B,
FKBP1C, FLNA, FOXN4, FXYD1, GATA4, GCH1, GHRL, GJA1, GJA5, GJC1, GJD3, GLP1R, GLRX3, GPD1L, GRK2, GSK3A, GSTM2, GSTO1, HCN1, HCN3, HCN4, HRC, HRH1, HRH2, HSP90AA1,
HSPB7, HTR1A, HTR2A, IRX3, ISL1, ITGA4, ITGA9, ITGB1, JPH1, JPH2, JPH3, JPH4, JUP, KCNA5, KCND2, KCND3, KCNE1, KCNE2, KCNE3, KCNE4, KCNE5, KCNH2, KCNH6, KCNIP1, KCNIP2,
KCNJ12, KCNJ2, KCNJ3, KCNJ5, KCNMB2, KCNMB4, KCNN2, KCNQ1, LEP, MAP2K1, MC3R, MIR1-1, MIR133A1, MIR19A, MIR200C, MIR208A, MIR21, MIR26A1, MIR30E, MIR328, MIR448, MIR92A1, MMP2, MTNR1B, MYBPC3,
MYH6, MYH7, MYH7B, MYL2, MYL3, MYL4, MYLK, NKX2-5, NMU, NOS1, NOS1AP, NPFF, NPPA, OXGR1, OXT, OXTR, P2RX4, PDE4B, PDE4D, PER2, PIK3CG, PKP2, PLN, POPDC2, PRKACA,
PTPN1, RANGRF, RGS2, RGS4, RNF207, RNLS, RYR2, S100A1, SCN10A, SCN1B, SCN2B, SCN3B, SCN4B, SCN5A, SHOX2, SLC1A1, SLC4A3, SLC8A1, SLC8A2, SLC8A3, SLC9A1, SMAD7, SMTNL1, SNTA1, SPTBN4,
SPX, SRC, SRI, STC1, STUB1, SUMO1, SVEP1, TAC1, TACR1, TACR3, TBX18, TBX2, TBX5, TBXA2R, TBXAS1, TGFB2, TH, TMEM161B, TMEM65, TMIGD3, TNF, TNNI3, TNNI3K, TNNT2, TPM1,
TRDN, TRPA1, TRPC1, TRPM4, UCN, YWHAE, ZC3H12A, ZDHHC21
